Organism: Homo sapiens
Source: Human Phenotype Ontology gene annotations

Genes with this phenotype in their diseases (1):
- BMPER (BMP binding endothelial regulator): diaphanospondylodysostosis (OMIM:608022)

Phenotype: Abnormal liver lobulation
Formation of abnormal lobules (small masses of tissue) in the liver.
Identifier: HP:0100752
Synonyms: Anomalous liver lobulation; Hepatic anomalous lobulation; Liver lobation abnormal
Parent terms: is a Abnormal liver parenchyma morphology
